Organism: Caenorhabditis elegans
Source: Alliance of Genome Resources curated wild-type expression

Genes expressed here (56):
- ace-3 (Carboxylic ester hydrolase): (Nematoda Life Stage, in situ reporter) PMID:26705699
- ace-4 (Carboxylic ester hydrolase): (Nematoda Life Stage, in situ reporter) PMID:26705699
- acr-15 (Acetylcholine receptor subunit alpha-type acr-15): (Nematoda Life Stage, in situ reporter) PMID:17081982
- ceh-100 (Homeobox domain-containing protein): (L4 larva Ce, expression assay) PMID:32814896
- ceh-17 (Homeobox protein ceh-17): (L4 larva Ce, in situ reporter) PMID:32814896; (Nematoda Life Stage, immunohistochemistry) PMID:10887091
- ceh-18 (Homeobox protein ceh-18;POU domain protein): (L4 larva Ce, in situ reporter) PMID:32814896
- ceh-21 (Homeobox protein ceh-21): (L4 larva Ce, in situ reporter) PMID:32814896
- ceh-24 (Homeobox protein ceh-24): (adult Ce, in situ reporter) PMID:28846083; (fully-elongated embryo Ce, in situ reporter) PMID:28846083; 9 more
- ceh-30 (Homeobox protein ceh-30): (L4 larva Ce, in situ reporter) PMID:32814896
- ceh-38 (Homeobox protein ceh-38;One cut domain family member): (L4 larva Ce, in situ reporter) PMID:32814896
- ceh-39 (Homeobox protein ceh-39): (L4 larva Ce, in situ reporter) PMID:32814896
- ceh-41 (Homeobox domain-containing protein): (L4 larva Ce, in situ reporter) PMID:32814896
- ceh-44 (Homeobox protein cut-like ceh-44): (L4 larva Ce, expression assay) PMID:32814896
- ceh-48 (One cut domain family member): (L4 larva Ce, in situ reporter) PMID:32814896
- ceh-58 (Homeobox domain-containing protein): (L4 larva Ce, expression assay) PMID:32814896
- ceh-74 (Homeobox domain-containing protein): (L4 larva Ce, in situ reporter) PMID:32814896
- ceh-82 (Homeobox domain-containing protein): (L4 larva Ce, in situ reporter) PMID:32814896
- ceh-88 (Homeobox domain-containing protein): (L4 larva Ce, in situ reporter) PMID:32814896
- ceh-89 (Homeodomain-only protein): (L4 larva Ce, expression assay) PMID:32814896
- cho-1 (High-affinity choline transporter 1): (Nematoda Life Stage, in situ reporter) PMID:33378642; (Nematoda Life Stage, in situ reporter) PMID:26705699
- cog-1 (Homeobox domain-containing protein): (Nematoda Life Stage, in situ reporter) PMID:12482710
- dop-2 (Dopamine receptor 2): (Nematoda Life Stage, in situ reporter) PMID:33378642; (Nematoda Life Stage, in situ reporter) PMID:14568548; 1 more
- dop-3 (Dopamine receptor 3): (Nematoda Life Stage, in situ reporter) PMID:19609300
- gab-1 (Gamma-aminobutyric acid receptor subunit beta): (Nematoda Life Stage, in situ reporter) PMID:27740909
- glr-4 (GLutamate Receptor family (AMPA)): (Nematoda Life Stage, in situ reporter) PMID:33378642
- gnrr-6 (G-protein coupled receptors family 1 profile domain-containing protein): (Nematoda Life Stage, in situ reporter) PMID:32555288
- goa-1 (Guanine nucleotide-binding protein G(o) subunit alpha): (Nematoda Life Stage, in situ reporter) PMID:7886454
- grk-2 (G protein-coupled receptor kinase 2): (Nematoda Life Stage, in situ reporter) PMID:28968387
- hlh-16 (BHLH domain-containing protein): (Nematoda Life Stage, in situ reporter) PMID:21737278
- knl-1 (Outer kinetochore KNL1 complex subunit knl-1): (Nematoda Life Stage, expression assay) PMID:38656792
- lgc-37 (Ligand-Gated ion Channel): (Nematoda Life Stage, in situ reporter) PMID:27740909
- lgc-56 (Ligand-Gated ion Channel;Ligand-gated ion channel 50): (Nematoda Life Stage, in situ reporter) PMID:33378642
- lgc-58 (Ligand-Gated ion Channel): (Nematoda Life Stage, in situ reporter)
- lim-4 (LIM/homeobox protein lim-4): (L4 larva Ce, in situ reporter) PMID:32814896; (Nematoda Life Stage, in situ reporter) PMID:10421632
- lin-41 (Protein lin-41): (Nematoda Life Stage, expression assay) PMID:35622497
- ndc-80 (Kinetochore protein ndc-80): (Nematoda Life Stage, expression assay) PMID:38656792
- ocr-2 (Ion transport domain-containing protein): (Nematoda Life Stage, in situ reporter) PMID:33378642
- octr-1 (G-protein coupled receptors family 1 profile domain-containing protein): (Nematoda Life Stage, in situ reporter) PMID:30988167
- pdf-1 (Pigment dispersing factor homolog pdf-1): (Nematoda Life Stage, in situ reporter) PMID:33378642
- rig-6 (Contactin rig-6): (Nematoda Life Stage, in situ reporter) PMID:19341471
- sax-3 (Protein sax-3): (Nematoda Life Stage, in situ reporter) PMID:33378642; (Nematoda Life Stage, in situ reporter) PMID:9458046
- ser-2 (G-protein coupled receptors family 1 profile domain-containing protein;Tyramine receptor Ser-2): (Nematoda Life Stage, in situ reporter) PMID:33378642; (Nematoda Life Stage, in situ reporter) PMID:14568548
- ser-3 (G-protein coupled receptors family 1 profile domain-containing protein): (Nematoda Life Stage, in situ reporter) PMID:30988167; (Nematoda Life Stage, in situ reporter) PMID:17021164
- ser-6 (G-protein coupled receptors family 1 profile domain-containing protein): (Nematoda Life Stage, in situ reporter) PMID:30988167; (Nematoda Life Stage, in situ reporter) PMID:24446241
- sro-1 (G-protein coupled receptors family 1 profile domain-containing protein): (Nematoda Life Stage, in situ reporter) PMID:7585938; (Nematoda Life Stage, in situ reporter) PMID:33378642
- sup-9 (Two pore potassium channel protein sup-9): (Nematoda Life Stage, in situ reporter) PMID:14534247
- syg-1 (Ig-like domain-containing protein;Synaptogenesis protein syg-1): (Nematoda Life Stage, in situ reporter) PMID:19341471
- unc-17 (Vesicular acetylcholine transporter unc-17): (Nematoda Life Stage, in situ reporter) PMID:26705699
- unc-42 (Homeobox protein unc-42): (Nematoda Life Stage, expression assay) PMID:34165428
- unc-47 (Vesicular GABA transporter): (Nematoda Life Stage, in situ reporter) PMID:27740909
- unc-7 (Innexin;Innexin unc-7): (Nematoda Life Stage, in situ reporter) PMID:19621339
- unc-9 (Innexin;Innexin unc-9): (Nematoda Life Stage, in situ reporter) PMID:19621339
- unc-93 (Putative potassium channel regulatory protein unc-93): (Nematoda Life Stage, in situ reporter) PMID:14534247
- vab-8 (Kinesin-like protein vab-8): (Nematoda Life Stage, immunohistochemistry) PMID:9581759
- zag-1 (Zinc finger E-box-binding homeobox protein zag-1): (Nematoda Life Stage, in situ reporter) PMID:30291162; (L4 larva Ce, in situ reporter) PMID:32814896
- zfh-2 (Zinc Finger and Homeobox;Zinc finger homeobox protein 4;Zinc finger protein): (L4 larva Ce, expression assay) PMID:32814896

Structure: SIADR
Receives a few synapses in the ring, has a posteriorly directed process that runs sublaterally
Identifier: WBbt:0004987
Parent terms: is a SIA; is a head neuron; is a embryonic cell; part of ventral ganglion (ant)
